normal pressure hydrocephalus 1
Danio rerio, Alliance of Genome Resources disease annotations

A normal pressure hydrocephalus that has material basis in heterozygous mutation in the CFAP43 gene on chromosome 10q25.

Identifier: DOID:0070687
Synonyms: HYDNP1
Parent terms: is a autosomal dominant disease; is a normal pressure hydrocephalus
Evidence codes: IEA electronic annotation

Associated genes (1):
- cfap43 (cilia and flagella associated protein 43): implicated via orthology, IEA based on CFAP43 (Hsa)
